Kinase: MAK (male germ cell associated kinase)
Organism: Homo sapiens
Source: KEA3, BioGRID 2021 library
Content: binding partners from BioGRID

Interacting proteins (19):
ANAPC11 APP CDK20 CILK1 FBXO7 FLG FZR1 HEXIM1 KATNIP KRAS LARP7 MAK NDUFB7 NECTIN3 PPP2CB PRDX2 SERINC1 SLAMF7 SND1
